Organism: Danio rerio
Source: FishEnrichr library GO Molecular Function 2018
Set type: genes annotated to a Gene Ontology molecular function

Genes (16):
aptx coasy ficd flad1 gphna gphnb hint3 nmnat1 nmnat2 papola papolg si:ch73-170l17 si:dkey-25e12 tent2 tent4a tut1

Gene set: adenylyltransferase activity (GO:0070566)
